# mitochondrial unfolded protein response

Organism: Candida albicans SC5314
Source: Gene Ontology annotations
Aspect: biological process
Evidence codes: IBA biological aspect of ancestor

The series of molecular signals generated as a consequence of the presence of unfolded proteins in the mitochondrial matrix; results in transcriptional upregulation of nuclear genes encoding mitochondrial stress proteins.

Genes annotated directly (1):
- HSP60 (chaperone ATPase): involved in, IBA

Identifier: GO:0034514
Synonyms: mtUPR
Parent terms: is a cellular response to unfolded protein
